Curated Gene Ontology annotations of one organism
Evidence codes: ISS sequence or structural similarity

ATP hydrolysis activity (molecular function, GO:0016887)
- OPG084 (RNA helicase NPH-II): enables, ISS

mRNA 5'-triphosphate monophosphatase activity (molecular function, GO:0140818)
- D3R (mRNA-capping enzyme catalytic subunit): enables, ISS

Organism: Rabbit fibroma virus (strain Kasza)
